# asymptomatic

Organism: Homo sapiens
Source: Harmonizome dataset GeneRIF Biological Term Annotations
Set type: biological term
Association: gene-biological term associations from literature-supported statements describing functions of genes
Measurement: association by literature curation

Genes (205):
ABCC8, ACADM, ACADVL, ACVRL1, ADA, ADIPOQ, ADM2, ADORA2A, ADRB2, AIP, ALB, ALOX5, ALPL, ANXA1, APOA1, APOB, APOE, APP, AR, AREG, ASAH1, B2M, BEST1, BMPR2, BRCA1,
BRCA2, BTC, CADM1, CCL2, CCM2, CCND1, CCR2, CCR5, CD274, CD68, CD7, CDH5, CDKN2A, CETP, CFTR, CKM, CLCN1, CLU, CNOT3, COL4A1, CP, CRP, CST3, CXCL14, CXCL8,
CYBA, D2HGDH, DMD, EGFR, EMD, ERBB2, F12, F2, F3, F5, F7, F8, FABP3, FCGR2A, FECH, FGA, FGF2, FGG, FMR1, FN1, FOXP3, FRMD7, G6PD, GAA, GCK,
GDNF, GNAS, GRN, GUCY2D, GYPA, GYPC, HAMP, HBA1, HBB, HBEGF, HBFQTL2, HFE, HGF, HLA-DRB1, HPSE, ICAM1, IDO1, IFNL3, IGF1, IGFBP1, IL10, IL10RB, IL12B, IL1B, IL4,
IL6, IVD, KCNE1, KCNJ11, KCNQ1, KIR2DL5A, KIR2DS3, KIR2DS5, KLK3, KLRC1, KLRC2, KRIT1, KRT12, LBP, LDLR, LPA, LRRK2, MBL2, MFN2, MICA, MICB, MMP1, MMP3, MMP7, MMP9,
MT-TV, MTOR, MYD88, MYH7, NAMPT, NDP, NEFL, NEWENTRY, NGF, NHS, NKX2-5, NLGN4X, NOD2, NOS3, NOTCH3, NPPB, NR0B1, OCRL, PAPPA, PAX6, PCDH19, PCNA, PDCD1, PDCD10, PHKA1,
PHOX2B, PINK1, PLAT, PLEKHG4, PRKN, PROC, PRPF31, PSEN1, RAP1A, RB1, RET, RNASE2, RPRM, S100B, SCGB1A1, SCN9A, SDC1, SDHB, SDHD, SERPINA12, SERPIND1, SERPINE1, SLC22A5, SLC4A1, SLC6A4,
SMN1, SNCA, SOD1, SOX2, SPP1, STX16, TFPI, TGFA, TGFB1, THBD, TLR2, TLR4, TNF, TNFRSF11A, TNFRSF11B, TNFRSF1A, TNFRSF1B, TNFSF11, TNNI3, TNNT2, TOR1A, TP53, TPSAB1, TRD, TRG,
TRPV1, TTR, VCAM1, VHL, YWHAE
